# BRCA1-C complex

Organism: Caenorhabditis elegans
Source: Gene Ontology annotations
Aspect: cellular component
Evidence codes: IBA biological aspect of ancestor

A protein complex that contains the BRCA1-BARD1 heterodimer, CtIP and Mre11/Rad50/NBS1 (M/R/N) complex, and binds to DNA at DNA damage sites. BRCA1-C binding ta damaged DNA is required for DNA damage-induced Chk1 phosphorylation and the G2/M transition checkpoint.

Genes annotated directly (2):
- brd-1 (BRCA1-associated RING domain protein 1): part of, IBA
- F40G9.17 (26S proteasome non-ATPase regulatory subunit 10): part of, IBA

Identifier: GO:0070533
Parent terms: is a nuclear protein-containing complex
